Organism: Homo sapiens
Source: ChEA3 tissue library, other lower GI
Content: genes co-expressed with the factor in samples of this tissue

Co-expressed genes (300):
DNAI2, FHAD1, DNAAF1, CDHR4, CAPS, DLX5, DCDC2B, KRT8P28, GIGYF2, DNAJB13, GPAA1P1, SERINC2, BAIAP3, CCDC17, CFAP276, SMIM22, ANKRD62, CFAP221, ODAD1, SVIP, NHERF2, HES2, KRT8P15, CTRC, ARHGAP8,
MSX1, CRIP2, SPRYD4, OPA3, NPDC1, ID1, CFAP53, RIIAD1, RASEF, RP11-570L14.1, PAX2, TMEM190, BCAM, SYTL1, ZMYND10, PLIN5, CFAP251, CDK2AP2, ZRSR2, VWA3A, CCDC78, DNAI1, ZMYND8, GNAS, RP11-467J12.4,
DLX6, TBC1D10B, TPPP3, NUDT17, MUC1, MAGI1, WDR93, C5AR2, MTCO2P22, CICP27, VMAC, CIMAP3, PIERCE1, DENND6B, FOXA2, LRTOMT, NAPSB, WDR38, DGLUCY, LRRC46, NEK8, TRIM73, IFT54, HOXB7, CDK11A,
CATSPERG, MANSC1, STPG1, TUBB4B, LIMS4, EFCAB12, CFAP57, MSH5, CLPTM1L, EPS8L1, TEKT1, KRTCAP3, DNAAF8, CCDC40, WFDC2, ARHGEF35, SPA17, LDLRAD1, DOCK8-AS1, UCP2, BTBD7P1, HMGB1P5, PORCN, HOATZ, DYNC2I1,
DMKN, RHPN1, GPAA1P2, MT-ND3, ODAD4, BICDL2, RP3-454G6.2, HID1, CETN2, PRR34, C1orf87, AC019109.1, IHO1, ORMDL2, STXBP2, AC110926.4, CFAP90, DRC3, SPMIP6, PLPP2, DRC12, NEK5, LTBR, SLC47A2, TUBGCP2,
PIR, PPP1R13L, CCDC146, CIMIP2A, RHEX, SH3GLB2, GPER1, HDHD3, SMARCA4, MORN5, METTL2B, CCL5, UPF2, PUS1, RNASET2, DHRS7B, RP11-567M21.3, FAM110D, HOXB6, LARP1B, DBNDD1, RIBC2, OCEL1, SERPINA6, TMEM105,
KLK11, DNAI7, KBTBD12, CUEDC1, TMSB10, NSRP1, NDUFV3, EMX2, CCDC24, CCNO, PHACTR4, ATP5ME, SPAG8, PNPT1, C11orf52, PPP1R42, CFAP45, CAPSL, SPPL2B, MMACHC, RASSF7, DYDC2, HNRNPM, DSG3, PIDD1,
SYAP1, WHAMM, MTRNR2L4, CEP104, TRAPPC5, TIMM50, ADAMTSL2, SLC25A35, PTPN2, CIMIP1, CD200, FOXJ1, ATAD3C, LRRFIP1, RP11-192H23.4, BNIPL, P2RX5-TAX1BP3, KIF27, DRAXIN, ECI1, CRIP1, PHYHD1, CR392000.1, PRR29, TIPE1,
MRPL41, ZDHHC12, ANKRD11, MIF, CITED4, NDUFA7, RP11-435I10.4, COA8, CFAP126, POLR2J3, MIEN1, HOXB4, MTCO3P22, AC069542.1, RPS6KA2, CFAP65, ZNF556, EIF5B, CCL14, C15orf40, RP4-569D19.5, ECSCR, EBP, RNF8, NANS,
ARHGEF39, LYPLA2, CFAP100, FANK1, NOXA1, SPOUT1, RP11-331G2.6, BRICD5, COX17, SYNGR2, OSCP1, ZNF835, FBXO16, HEPACAM, IFI27, CRACR2B, SELENOS, CFAP46, CETP, PSMG3, TTC16, CIMAP1B, TM7SF2, CFAP144, POLR1C,
TMC4, ANKRD66, CIMIP2B, ANAPC16, XPNPEP3, KB-1980E6.2, LRRIQ1, APOBEC3A, RABL2B, MVK, C21orf58, BORCS8, ATP8B3, FUT1, CYP3A43, NUDT14, CIMIP2C, SPACA9, ROPN1L, GARRE1, TRNAU1AP, ESRP2, ODAPH, NRDE2, SLC35E3,
CWC25, PMS2P1, ZC3H12D, FAM133B, PCBD1, NARF, ZNF382, TEKT2, HEY2, ARMC3, ZNF396, RSPH1, ARSD, HMGN3, SLC35E1, S100A10, MARCHF10, AC004953.1, ICA1, COQ4, ERICH1, CD28, AL928654.7, PAK6, HSPBP1

Transcription factor: ZFHX2 (zinc finger homeobox 2)
